Regulator (lncRNA or gene): TANAR (TWIST1 associated long noncoding RNA regulated by androgen receptor)
Species: Homo sapiens
Database: LncTarD

Positively regulated targets (1):
- TWIST1 (twist family bHLH transcription factor 1): Clear cell renal cell carcinoma, transcriptional regulation, cancer progression(+);cell metastasis(+); PMID 33510354
